# hsa-miR-520h

Organism: Homo sapiens
Source: Harmonizome dataset TargetScan Predicted Conserved microRNA Targets
Set type: microRNA
Association: target gene-microRNA associations predicted using conserved miRNA seed sequences
Measurement: association by computational motif search

Genes (585):
ITGAV, CAMK2N1, ZNF543, GORASP1, RRAGD, GMCL1, SLC41A1, RTCA, ANGPT2, GTF2IRD2, GTF2IRD2B, WNK1, CT83, CKS1B, DIDO1, SORL1, ZNF74, WDR1, FANK1, MOSPD1, TAGAP, VLDLR, BMP6, DNAJB5, VCL,
MYCN, CPSF6, NR4A2, CRCT1, BET1, MAP3K2, ZC3H7B, LUC7L3, SENP1, UBE2W, FBXO39, ADGRG7, DBX2, POLR3G, CHUK, ORAI1, HEPH, TBKBP1, LRRTM3, PEX11B, ATL1, SEPTIN8, NPAS3, ZNF280B, NIBAN1,
SMOC2, TBC1D15, NAP1L5, ERC1, KLHL29, MSMO1, PITPNA, PLEKHA8, PRUNE1, KCNQ4, KMT5B, TBC1D5, SYT1, CALU, USP9X, LPAR5, ASAH1, SEZ6L, SCD5, ENTPD4, RFX4, FIBIN, GABRR1, TCF3, OSBPL10,
SMAD7, MAP3K9, MACC1, HIPK2, VPS26A, ARAP2, RAB5B, DMTF1, FBN1, CSMD3, EPHX3, MAGEB1, CPEB3, PCDH7, IRX3, FBXL2, FAM177A1, BRD1, LINGO1, DPYSL5, ZNF667, RHOV, RAB11B, LIMK1, SALL1,
GSK3B, NAALADL2, SFMBT1, KCNIP1, ENC1, PDE4A, SHOX2, MAP3K13, SAMTOR, JAK1, OCLN, TAF5L, CELSR3, ABCA1, CHML, ATP2B1, FLRT3, KIF26B, DBN1, TBC1D9, SINHCAF, RNF216, BNIP3L, E2F1, TMPO,
TMEM123, EPHA5, TMEM168, KPNA1, S1PR1, DPH6, KRTAP9-9, ZNF362, CASP7, YPEL2, KRT81, STK17A, CEP63, GJA1, CBX5, SLC45A4, ELK4, TNRC6A, KCNE4, SIRT6, ITPKB, PLAGL2, NLK, EHD3, RAB39B,
MSANTD4, TGFB2, GRIN3A, AAK1, MEF2A, PDIA3, NPEPL1, RBSN, CDKN1A, RAPGEF5, NPAS2, MOSMO, TMEM245, ARHGAP42, FLRT2, DNAJB6, ZFAND3, PAFAH1B2, SDC2, PFN2, ZBTB6, AMOT, PRICKLE2, LRP8, AFG1L,
MKNK1, ACBD5, IRAK4, IFFO2, ARID4B, PAPOLG, SLC46A3, MIPOL1, IRX6, SMARCA5, TET3, KLF10, CSTPP1, EPHB2, MAPRE1, ZFHX3, ERLEC1, EPHB4, THRA, CLIP2, P4HA3, LDLR, PLEKHH2, DPF3, IL2RA,
TENM1, TRIM8, SYNPO2, KCNH1, EBF3, ADAMTSL3, SMAD6, RAB12, EIF4E, IQSEC1, ZNF830, GCC2, MEGF9, RALGPS1, BRAP, TMUB2, SRSF11, TP53INP1, THAP6, LAT, ICE1, LHX8, CHAF1A, EMSY, RYR3,
HMGCS1, SEZ6, LDLRAD3, STK33, TRPS1, ANGPT1, RACGAP1, ETF1, PPP6C, SATB2, LCLAT1, MAF1, MMP2, SOCS7, SOCS6, ARL4C, CIT, RAB2A, TTN, ZBTB39, DCAF8, USP12, KPNA3, UNKL, PPP6R2,
TBL1X, EIF4G2, TXNIP, RUNDC1, HIF1A, ME2, TNFAIP1, FBXW11, PRUNE2, SLC5A3, FAM216B, RBM25, GNAI3, HAPSTR1, EEA1, TTYH2, TNFSF11, ZCCHC2, MEF2D, TRPA1, TENT5B, TRIM33, ARHGEF40, SRSF6, LRP2,
RND3, CEP57, ARHGEF11, UBE2J1, FASTK, TLE4, OCRL, ADGRB2, CNOT12, BCOR, SUMF1, CAPN7, SLC49A4, PKN2, SPRY4, OGA, MAPK9, CCP110, TCF7L2, MAP2K4, TFEB, SS18L1, PIP4K2C, ZFP91, TVP23B,
CHM, AJUBA, NECTIN2, ANP32E, MAN1A2, DMRTA2, MAP3K8, MAT2A, ZNF706, GBF1, HOOK1, GABPA, SESTD1, GMEB2, KIAA0408, ARL4A, RIMKLA, TBX3, PSTPIP2, LIMCH1, SPTSSA, PARM1, KREMEN1, ABHD13, ATP2C1,
RPS6KA2, FAM133B, NAA25, RAPGEFL1, TMEM26, NKTR, LRP4, OSER1, PHF13, CLCA2, SIRT7, JAZF1, GRB2, IGSF3, CBX3, HMGA2, MALT1, CMPK1, NBEA, MTMR3, FXR1, RP1L1, CHIC1, RASSF3, POU6F1,
WEE1, RHO, MEIS2, ATP1B2, MS4A2, NPTX1, CA12, LRP1, TVP23C, NEUROG2, ENPP1, RCC2, TLR4, XRRA1, MIA3, SETBP1, SLC2A4RG, CCND2, KAT6A, PAFAH2, HMGB3, TGOLN2, GLYR1, SSC4D, DTL,
CRTC2, HOOK3, PALM2AKAP2, ARMC8, DCBLD2, PRKAR2A, GAB3, PXYLP1, L1CAM, ZC2HC1C, CUL3, RTL3, HNRNPA3, PLCB1, TMOD2, ZSCAN25, HOMEZ, MAST3, TGFBR1, CRAMP1, DAPK2, HDAC4, DMD, TNKS, ADAMTS19,
APBB2, RNF144B, GPBP1, ETS1, ZBTB43, ZDHHC9, TET2, NEDD4L, TMC5, GLIS3, ANP32A, FMNL3, CHD9, PPP1R9A, RAB11FIP5, CUX1, SLC6A9, EFNB1, CBX2, ZNF385A, CACUL1, VEGFA, MTMR7, SLC30A3, UBXN7,
TSPAN9, TRPC5, SLF2, MYCBP, CCDC6, BCL11A, FBXL5, RUNX3, FBXO41, CREBRF, DYRK1A, NHLH1, ENY2, ADAMTS5, NMT2, MBD2, FAIM2, SLC2A3, WIPI2, RUBCN, MED13L, ATAD2B, LMBR1, RAB11FIP4, PEAK1,
ELAVL2, EFNB2, CSRNP3, MLLT1, DNM2, ZFX, MARK4, RPS6KA3, MAP2K3, CIC, ADIPOR2, PSME3, C2CD2, YPEL1, PTK2B, CELSR2, RAB8B, NCOA3, TP53INP2, SLC9A2, GLDN, SULF1, MXI1, DIRAS2, RAB21,
SKI, PCDHAC2, PCDHAC1, PCDHA13, EIF5, PCDHA10, PCDHA11, PCDHA6, PCDHA2, PCDHA7, PCDHA4, PCDHA5, PCDHA12, PCDHA8, PCDHA9, PCDHA1, PCDHA3, UNC5C, CCDC25, ERO1B, PDE7B, ATOH8, PCNX1, FNDC3A, RUNX1T1,
EXD2, PTPRJ, ZBTB7A, NUFIP2, DHDDS, PCDH19, LIN28B, ENAH, PCYT1B, EHF, LIF, AGPS, NFIA, DNAJC16, ERBB4, SERBP1, ASH1L, AKAP11, TSHZ2, EEIG1, MAP3K14, MTCL3, PITX1, MID1, HS2ST1,
KLF12, MARCHF1, TRABD2B, PLEKHM1, TGFBR3, NRIP3, SGCB, ITCH, FZD3, ABL2, CLSPN, NR4A3, ANTXR2, AKT3, ULK2, ZNF805, PDK3, RUNX1, NUCKS1, SLC24A4, SEMA5A, KLHL3, OTUD4, PURB, ST8SIA3,
WNK3, L2HGDH, SPRED1, NEUROD2, SLC1A2, TRDMT1, BTBD7, WBP1L, DLGAP2, NSD2, NT5C2, LPP, MED1, RTL10, SLC30A8, SAMD8, PPARGC1B, ATP2B2, PRRX1, SLC25A36, VAV2, SMIM12, GRHL2, MBNL3, ABHD2,
INO80D, GDA, WDR82, DTWD2, CTIF, BNC2, AFF4, SLC39A14, MXD1, IGF2BP1

Link: http://www.targetscan.org/cgi-bin/targetscan/vert_70/targetscan.cgi?mirg=hsa-miR-520h
